Congenital ichthyosis-intellectual disability-spastic quadriplegia syndrome
Homo sapiens, Orphanet rare diseases and associated genes

A rare autosomal ichthyosis syndrome with prominent neurologic signs characterized by the association of congenital ichthyosis with global developmental delay, intellectual disability, infantile-onset seizures, and spastic tetraplegia. Brain imaging may show delayed myelination and cerebral atrophy. Marked intrafamilial variability has been reported.

Identifier: ORPHA:352333
Parent terms: is a Disorder of phospholipids, sphingolipids and fatty acids biosynthesis with central nervous system predominant involvement; is a Autosomal ichthyosis syndrome with prominent neurologic signs; is a Neurometabolic disease; is a Rare syndromic intellectual disability without multiple congenital anomalies/dysmorphic syndrome

Associated genes (1):
- ELOVL4 (ELOVL fatty acid elongase 4): disease-causing germline mutation(s), PMID:22100072
